Organism: Homo sapiens
Source: miEAA, GO Annotations indirect mature

microRNAs (296):
hsa-let-7b-5p, hsa-let-7c-3p, hsa-miR-1-3p, hsa-miR-101-3p, hsa-miR-10a-5p, hsa-miR-1226-3p, hsa-miR-1228-5p, hsa-miR-1233-5p, hsa-miR-1237-5p, hsa-miR-1238-5p, hsa-miR-124-3p, hsa-miR-1244, hsa-miR-1275, hsa-miR-1277-5p, hsa-miR-1278, hsa-miR-1286, hsa-miR-1302, hsa-miR-1323, hsa-miR-1343-5p, hsa-miR-139-5p, hsa-miR-141-5p, hsa-miR-148a-3p, hsa-miR-148b-3p, hsa-miR-152-3p, hsa-miR-15a-5p,
hsa-miR-15b-5p, hsa-miR-16-5p, hsa-miR-17-3p, hsa-miR-17-5p, hsa-miR-181a-5p, hsa-miR-181d-5p, hsa-miR-1825, hsa-miR-183-5p, hsa-miR-185-3p, hsa-miR-185-5p, hsa-miR-186-5p, hsa-miR-18a-3p, hsa-miR-1909-3p, hsa-miR-191-5p, hsa-miR-1915-3p, hsa-miR-192-5p, hsa-miR-193b-3p, hsa-miR-194-3p, hsa-miR-195-5p, hsa-miR-199a-5p, hsa-miR-199b-5p, hsa-miR-200c-5p, hsa-miR-204-5p, hsa-miR-21-5p, hsa-miR-2115-3p,
hsa-miR-214-3p, hsa-miR-215-5p, hsa-miR-219a-2-3p, hsa-miR-222-3p, hsa-miR-224-5p, hsa-miR-23a-3p, hsa-miR-2467-3p, hsa-miR-25-3p, hsa-miR-25-5p, hsa-miR-2861, hsa-miR-296-3p, hsa-miR-29a-3p, hsa-miR-29a-5p, hsa-miR-30c-5p, hsa-miR-30e-5p, hsa-miR-31-5p, hsa-miR-3116, hsa-miR-3117-5p, hsa-miR-3125, hsa-miR-3127-3p, hsa-miR-3133, hsa-miR-3144-5p, hsa-miR-3152-3p, hsa-miR-3175, hsa-miR-3177-5p,
hsa-miR-3191-3p, hsa-miR-3191-5p, hsa-miR-320a-3p, hsa-miR-324-3p, hsa-miR-326, hsa-miR-330-5p, hsa-miR-335-5p, hsa-miR-34c-5p, hsa-miR-361-5p, hsa-miR-3612, hsa-miR-3619-5p, hsa-miR-362-5p, hsa-miR-3659, hsa-miR-3674, hsa-miR-3675-5p, hsa-miR-3678-3p, hsa-miR-370-3p, hsa-miR-371a-3p, hsa-miR-371a-5p, hsa-miR-372-3p, hsa-miR-373-3p, hsa-miR-374a-3p, hsa-miR-375-3p, hsa-miR-376a-5p, hsa-miR-377-3p,
hsa-miR-378a-3p, hsa-miR-3916, hsa-miR-3943, hsa-miR-421, hsa-miR-424-5p, hsa-miR-425-5p, hsa-miR-4254, hsa-miR-4255, hsa-miR-4257, hsa-miR-4259, hsa-miR-4271, hsa-miR-4283, hsa-miR-4298, hsa-miR-4300, hsa-miR-4306, hsa-miR-4428, hsa-miR-4434, hsa-miR-4443, hsa-miR-4447, hsa-miR-4472, hsa-miR-4486, hsa-miR-4488, hsa-miR-4489, hsa-miR-4497, hsa-miR-4505,
hsa-miR-4516, hsa-miR-4530, hsa-miR-4533, hsa-miR-4534, hsa-miR-455-3p, hsa-miR-4641, hsa-miR-4644, hsa-miR-4648, hsa-miR-4652-5p, hsa-miR-4661-3p, hsa-miR-4665-5p, hsa-miR-4677-3p, hsa-miR-4679, hsa-miR-4688, hsa-miR-4697-5p, hsa-miR-4703-3p, hsa-miR-4704-3p, hsa-miR-4706, hsa-miR-4716-3p, hsa-miR-4722-5p, hsa-miR-4723-5p, hsa-miR-4724-5p, hsa-miR-4725-3p, hsa-miR-4726-3p, hsa-miR-4731-3p,
hsa-miR-4731-5p, hsa-miR-4732-5p, hsa-miR-4747-5p, hsa-miR-4749-5p, hsa-miR-4769-5p, hsa-miR-4781-5p, hsa-miR-4801, hsa-miR-484, hsa-miR-485-5p, hsa-miR-487a-3p, hsa-miR-493-3p, hsa-miR-495-3p, hsa-miR-497-3p, hsa-miR-497-5p, hsa-miR-499b-5p, hsa-miR-5003-5p, hsa-miR-500b-5p, hsa-miR-501-5p, hsa-miR-505-5p, hsa-miR-511-3p, hsa-miR-518c-5p, hsa-miR-5192, hsa-miR-5196-5p, hsa-miR-520a-5p, hsa-miR-525-5p,
hsa-miR-542-5p, hsa-miR-548a-5p, hsa-miR-548ab, hsa-miR-548ad-5p, hsa-miR-548ae-5p, hsa-miR-548ak, hsa-miR-548am-5p, hsa-miR-548ap-5p, hsa-miR-548aq-5p, hsa-miR-548ar-5p, hsa-miR-548as-5p, hsa-miR-548au-5p, hsa-miR-548av-5p, hsa-miR-548ay-5p, hsa-miR-548b-5p, hsa-miR-548bb-5p, hsa-miR-548c-5p, hsa-miR-548d-5p, hsa-miR-548h-5p, hsa-miR-548i, hsa-miR-548j-5p, hsa-miR-548k, hsa-miR-548l, hsa-miR-548o-5p, hsa-miR-548w,
hsa-miR-548y, hsa-miR-550a-3p, hsa-miR-5586-3p, hsa-miR-559, hsa-miR-5590-5p, hsa-miR-5591-5p, hsa-miR-5688, hsa-miR-5698, hsa-miR-5703, hsa-miR-571, hsa-miR-5787, hsa-miR-582-5p, hsa-miR-600, hsa-miR-6081, hsa-miR-6090, hsa-miR-615-3p, hsa-miR-626, hsa-miR-634, hsa-miR-642b-5p, hsa-miR-6499-3p, hsa-miR-650, hsa-miR-6510-5p, hsa-miR-656-3p, hsa-miR-6716-5p, hsa-miR-6722-3p,
hsa-miR-6726-5p, hsa-miR-6731-5p, hsa-miR-6743-5p, hsa-miR-6751-5p, hsa-miR-6752-5p, hsa-miR-6753-3p, hsa-miR-6755-3p, hsa-miR-6756-3p, hsa-miR-6758-5p, hsa-miR-6764-3p, hsa-miR-6764-5p, hsa-miR-6770-5p, hsa-miR-6777-5p, hsa-miR-6778-5p, hsa-miR-6780b-5p, hsa-miR-6784-5p, hsa-miR-6794-5p, hsa-miR-6798-3p, hsa-miR-6798-5p, hsa-miR-6803-5p, hsa-miR-6807-5p, hsa-miR-6810-5p, hsa-miR-6817-3p, hsa-miR-6818-5p, hsa-miR-6824-3p,
hsa-miR-6826-3p, hsa-miR-6827-5p, hsa-miR-6832-5p, hsa-miR-6835-5p, hsa-miR-6838-5p, hsa-miR-6840-3p, hsa-miR-6842-5p, hsa-miR-6846-5p, hsa-miR-6847-5p, hsa-miR-6848-5p, hsa-miR-6853-5p, hsa-miR-6856-5p, hsa-miR-6859-5p, hsa-miR-6870-5p, hsa-miR-6873-3p, hsa-miR-6873-5p, hsa-miR-6876-3p, hsa-miR-6878-5p, hsa-miR-6884-5p, hsa-miR-6889-5p, hsa-miR-6893-3p, hsa-miR-6894-5p, hsa-miR-7-1-3p, hsa-miR-7-2-3p, hsa-miR-7107-3p,
hsa-miR-7109-5p, hsa-miR-7110-3p, hsa-miR-7110-5p, hsa-miR-7111-5p, hsa-miR-760, hsa-miR-761, hsa-miR-7855-5p, hsa-miR-7977, hsa-miR-8054, hsa-miR-8082, hsa-miR-8085, hsa-miR-873-5p, hsa-miR-877-3p, hsa-miR-889-3p, hsa-miR-890, hsa-miR-9-5p, hsa-miR-920, hsa-miR-922, hsa-miR-92a-3p, hsa-miR-93-3p, hsa-miR-939-5p

microRNA set: positive regulation of tau-protein kinase activity (GO:1902949)
